Organism: Homo sapiens
Source: miEAA, GO Annotations indirect mature

microRNAs (2):
hsa-miR-335-5p, hsa-miR-1-3p

microRNA set: positive regulation of regulation of vascular associated smooth muscle cell membrane depolarization (GO:1904199)
